Organism: Homo sapiens
Source: ChEA3 tissue library, other lower GI
Content: genes co-expressed with the factor in samples of this tissue

Co-expressed genes (300):
ARRDC1, CRACR2B, PRR15, PABPN1, NPDC1, ZMIZ2, HSF4, SH3GLB2, SLC25A1, EVL, RHPN1, SAXO4, SPOUT1, SRRT, SH2B1, DERL3, ARFIP2, PTPN18, HDAC10, MSX1, HID1, PIAS3, ALPL, APBB3, ENTREP1,
ENDOG, ARHGEF15, CDK10, ATG4B, ADAM15, SPDEF, CUEDC1, CSNK1D, CCNO, SGSM3, TUBB4B, RASSF7, RHOT2, THOP1, MFSD2A, DUS1L, TRPM4, CIRBP, PABPC1L, RASSF4, WDR77, ZDHHC9, ACADVL, DRC3, SUFU,
PLA2G6, PGAP6, GNAS, MT-CO2, DNM2, GGA1, CFAP46, UCKL1, RABL6, KCNG1, STK25, NUDT17, LCN12, CORO1B, DYNC2I2, FOXJ1, PPM1G, SPPL2B, ZMYND10, PPP2R3B, MGLL, TCEA3, RIBC1, ANKZF1, CCDC78,
CHTF18, MAPK15, GOLGA2, ROPN1L, ELAPOR1, DECR2, CC2D1A, IRF3, CARS2, ECI1, PNLDC1, CREB3L4, SOX17, YJU2B, CXXC1, CCDC57, PTOV1, LRRC45, CFAP77, TSC2, AC005077.14, CYTH2, GOLGA2P7, NEIL1, ARFGAP1,
STXBP2, RGL2, CCDC24, AUP1, ZNF76, DMKN, HMG20B, PLPP2, SLC75A1, RALY, WDR38, ATG16L2, HDHD3, CCDC17, OFD1, SLC52A3, ATP8B3, DACT2, OVGP1, DENND6B, AARS2, CALML4, CAPS, TPPP3, PIGQ,
DLX5, LLGL2, CFAP144, WDR90, CFAP276, XAB2, CCDC188, ILF3, DDX11, MT-CO3, CFAP53, ADAMTS13, PLXNB1, ZNF282, CAPSL, FBF1, MT-ND1, EIF5A, CKB, DNALI1, CDK11B, FOXN4, GYS1, KIF19, ECHDC2,
ERLN, SIRT7, RIBC2, CFAP126, DCST2, CFAP119, LDLRAD1, CIMAP1B, MT-ND3, EIF3C, TMEM190, PPIL2, PLA2G4F, TEKT2, SLC29A2, TIPE1, CYB561, SULT2B1, GUSB, CRB3, WHRN, MZF1, MT3, ARHGAP8, PIERCE1,
SYNGR2, CFAP96, CFAP65, KRT8P28, NME4, C21orf58, LRRC46, BICDL2, AFMID, TRAP1, UBTF, CROCC2, IFT27, HDAC1, CFAP45, AIFM1, BDH1, KAT2A, HIP1R, FASTK, PTPN6, XRCC3, C6orf52, CIMIP6, AP3D1,
CHKB, VWA5B2, EML2, TJAP1, NSUN5P2, WWC1, NDUFC2, HS6ST1, TMEM101, TBC1D10B, SCRIB, WFDC2, COG4, PKN3, INTS11, DNAI2, SERINC2, SPA17, CFAP298, TMEM31, GATA2, CD151, DEGS2, LRRC23, CCDC170,
PCYT2, BRF1, KLF4P1, TUBGCP6, ASPSCR1, LRP5L, SLC25A10, KAZALD1, RSPH1, BUD23, VARS2, EMC10, C22orf15, DKC1, FAM81B, ASCC2, FBXL6, NDRG2, MROH1, ASRGL1, LRMDA, TRH, RNASET2, HMGB1P39, ESRP2,
FHIP1B, SUPT5H, HOATZ, CCDC34, TPI1, CD164L2, DRC4, ZBTB48, CNKSR1, MNMIP1, SSH3, COQ4, CHAF1A, ATAD3B, PEX6, HOOK2, HMGN1P38, CDC37, INO80E, PLA2G4E, NHERF2, SKIC2, PUS1, UPF1, ATP13A1,
RGL3, MIR1199, TRMT2A, SPMIP6, RABEP2, CFAP100, CDK5RAP3, CDK16, ZNF276, DNAI1, SPEF1, HSD11B2, KDM4B, RUVBL2, GMPPA, SPAG4, SPATS2, CIMIP1, RP11-791G16.4, ANKRD54, TEDC2, ARPC1A, FHAD1, CSAD, E4F1

Transcription factor: ZNF692 (zinc finger protein 692)
